Organism: Caenorhabditis elegans
Source: WormEnrichr library GO Biological Process AutoRIF Predicted zscore
Set type: genes predicted for the term from their co-expression with genes already linked to it

Genes (200):
aat-3, ain-2, arrd-4, atf-2, atf-6, B0198.3, B0228.6, B0250.12, baz-2, C03A3.1, C05E11.3, C06B8.7, C08F1.11, C14A11.2, C40A11.6, C44H9.7, C45B11.6, cam-1, cank-26, cbp-1, cdc-25.2, cdh-3, ceh-20, ceh-44, ceh-45,
ceh-58, ceh-6, ces-1, cfz-2, chd-3, chd-7, chts-1, cls-3, cnt-2, coh-1, col-121, crb-1, csk-1, cst-1, cutl-9, D1005.2, daf-19, ddr-2, dep-1, dhs-27, dip-2, dlg-1, dlgr-1, dmd-5, dpy-21,
dpy-27, dyf-7, ebax-1, efn-4, egl-27, egl-38, egl-46, ergi-1, F07C6.4, F12F6.1, F13E9.11, F14B4.1, F20C5.6, F32D1.3, F33E2.5, F46H5.4, F47G4.4, F53B3.5, F59B2.8, F59B2.9, fbxb-77, fbxc-20, fbxc-40, fkb-7, flcn-1,
gei-4, gei-8, gex-2, gmeb-1, gogo-1, gsp-2, gtnt-51, hbl-1, hmg-1.2, hmp-1, hrpr-1, hst-3.2, ifa-3, igcm-2, igcm-3, igcm-4, jmjd-3.1, K01A2.3, K02E7.5, K09F5.6, K10C3.4, kal-1, lat-1, ldb-1, let-526,
let-711, lgl-1, lim-7, lin-59, lrch-1, lron-11, lst-6, M01B2.10, M03D4.4, mab-20, madd-2, magi-1, mbk-2, mec-8, mel-11, mig-38, miz-1, mps-2, mrck-1, nab-1, ncam-1, ncx-3, nhr-20, nlr-1, nsy-4,
osg-1, pat-9, pbrm-1, pha-4, pis-1, pkn-1, plx-2, pros-1, ptp-3, R03H10.2, rabr-1, rga-2, rig-1, rig-5, rin-1, rsf-1, sax-3, sax-7, scpl-3, sdn-1, set-16, set-19, set-20, sfrp-1, sma-1,
snx-27, sor-1, spc-1, spk-1, src-1, sto-1, sup-37, sur-2, syd-2, syd-9, syg-1, syg-2, T05A7.11, T09A5.4, T09B4.5, T12G3.4, T19C4.1, T26C12.3, tag-275, tam-1, tbx-2, ten-1, toca-1, tol-1, tres-1,
ttx-1, ttyh-1, ugt-57, unc-120, unc-3, unc-40, unc-5, unc-70, unc-84, vab-1, vab-15, vab-3, vav-1, vps-50, W03G11.4, W04A8.4, wnk-1, xpo-1, Y105E8A.34, zag-1, zfp-1, ZK287.1, ZK484.3, ZK512.1, ztf-6

Gene list: regulation of apoptotic process involved in development (GO:1904748)
